Organism: Homo sapiens
Source: Gene Ontology annotations
Aspect: biological process
Evidence codes: IBA biological aspect of ancestor; IDA direct assay; IEA electronic annotation; IMP mutant phenotype; ISS sequence or structural similarity

Genes annotated directly (11):
- MAPKAP1 (MAPK associated protein 1): involved in, IDA PMID:21177249; IDA PMID:21376236; IDA PMID:21806543; IDA PMID:26293922; 10 more
- MLST8 (MTOR associated protein MLST8): involved in, IDA PMID:28489822; IDA PMID:29424687; IDA PMID:29567957; IDA PMID:31085701; 2 more
- MTOR (mechanistic target of rapamycin kinase): acts upstream of or within, IMP PMID:31915252 | involved in, IDA PMID:21376236; IDA PMID:24670654; IDA PMID:29424687; IDA PMID:29567957; 5 more
- PIK3CA (phosphatidylinositol-4,5-bisphosphate 3-kinase catalytic subunit alpha): acts upstream of or within, IMP PMID:31915252
- PINK1 (PTEN induced kinase 1): involved in, IDA PMID:21177249
- PRR5 (proline rich 5): involved in, IBA
- PRR5L (proline rich 5 like): involved in, IDA PMID:22609986; IBA; IEA
- RICTOR (RPTOR independent companion of MTOR complex 2): involved in, IDA PMID:16221682; IDA PMID:21177249; IDA PMID:21343617; IDA PMID:21376236; 8 more
- SESN2 (sestrin 2): acts upstream of or within, IMP PMID:31915252
- SESN3 (sestrin 3): involved in, IEA
- SYAP1 (synapse associated protein 1): involved in, IMP PMID:23300339; IBA; IEA

GO term: TORC2 signaling
A series of intracellular molecular signals mediated by TORC2; TOR (rapamycin-insensitive companion of TOR) in complex with at least Rictor (regulatory-associated protein of TOR), or orthologs of, and other signaling components.
Identifier: GO:0038203
Synonyms: TORC2 signal transduction
Parent terms: is a TOR signaling
